type 2 fibroblast growth factor receptor binding
Xenopus tropicalis, Gene Ontology annotations

Binding to a type 2 fibroblast growth factor receptor (FGFR2).

Identifier: GO:0005111
Synonyms: FGFR2 binding; heartless binding
Parent terms: is a fibroblast growth factor receptor binding
Aspect: molecular function
Evidence codes: IBA biological aspect of ancestor

Genes annotated directly (2):
- fgf10 (fibroblast growth factor 10): enables, IBA
- fgf8 (fibroblast growth factor 8): enables, IBA
